Disease: Increased mean platelet volume
Species: Homo sapiens
Database: DisGeNET, all sources
UMLS: C1096367
Class: Finding

Score 0.1 to 0.3 (10):
- ACTN1 (actinin alpha 1)
- CDC42 (cell division cycle 42)
- FLNA (filamin A)
- GP1BA (glycoprotein Ib platelet subunit alpha)
- GP1BB (glycoprotein Ib platelet subunit beta)
- MYH9 (myosin heavy chain 9)
- SEPTIN5 (septin 5)
- SC5D (sterol-C5-desaturase)
- SKIC2 (SKI2 subunit of superkiller complex)
- SKIC3 (SKI3 subunit of superkiller complex)
